# PMC9314343-41467 2022 31892 MOESM8 ESM.xlsx-Fig7e-CTCF In Promoter CTCF

Organism: Homo sapiens
Source: Enrichr library Rummagene transcription factors
Set type: gene sets mined from supplementary tables of open-access papers
Resource: https://rummagene.com/

Genes (437):
ALG5, CHD1L, PARL, NKIRAS2, CFAP54, NAE1, NSUN4, CPNE4, SCAP, PRDM4, TADA2B, FUCA1, CEACAM7, WFDC10B, PSMB9, DIP2B, MRPS33, FRG1, CFAP74, NUDT17, API5, SYCE3, RGS9, KRTCAP2, FAM50B,
UTP6, SLC29A3, ZBBX, CPSF1, SNAPC5, TRAPPC5, B4GALNT1, HNRNPDL, BRD7, ANKRD52, CIZ1, ITLN1, HSD3B7, NOC3L, CELF5, RPL11, RP9, DOP1A, LRRC71, SLC25A52, EHD2, RNF141, PSMD6, CALB2, SLC36A1,
EIF5B, SLC9A4, NYAP1, TSTD3P, EXD1, NIPSNAP2, COMTD1, FHIP2A, RARS1, HECTD2, ZNF638, RINT1, DCAF5, GYS1, INTS15, CILK1, FAM133B, EIF2D, PCDHGA4, SLC9A1, LPGAT1, PSG3, RPL36, ROBO3, SAAL1,
FLT3LG, VPS37D, DPH7, PPP1R1C, DNLZ, PMPCB, DHRS13, ERMP1, DNAAF3, NUS1, PCDHGA11, ANKRD31, YDJC, NMBR, MOB3B, SPATA20, IFT38, RPL38, BOLA3, POMK, ALKBH2, CCDC177, COL9A2, LRRD1, PLEKHG4,
STOML1, MUS81, ARL2, COG8, RHOU, SRF, N4BP2, PRKCQ, EXT2, ZNF341, GRAMD1C, TAP2, HROB, GDPD1, NABP2, C1QL4, CSNK2A2, DENND6B, HERC6, CEACAM5, FIBP, SNX19, BYSL, NCKAP1, HM13,
SCAF8, ULK3, RILP, FAM133A, PPP2CB, ADORA2A, MAPK8IP3, PRRC2B, MAPT, XTBD1, CFAP276, CAB39, DPP8, EIF3G, EP400, HECTD1, EXOSC6, TIMCC, PSTK, RPGR, PIGC, PRPF18, NOB1, DDX47, FAF2,
ODAD3, TOX4, ENDOG, SPRYD7, TM2D3, GATAD1, PINK1, PKN3, INO80D, MYRF, DET1, TSLIG3C, DUSP11, PSG4, WFDC10A, STAG1, SGPL1, MED4, ETFDH, ZNF593, DNAJC11, CSPP1, METTL5, CEP135, SPG11,
HINT3, GEMIN4, CARM1, EXOG, SLC35B2, IRF9, ARHGAP39, ERLIN2, VPS36, CALCA, B3GLCT, RNF14, MZT2B, ANKAR, SOX15, HDDC3, MTERF1, NDUFAF4, EHD3, LRRC37A2, PLCB3, CD72, LSM11, NCBP3, TRAF6,
PPP6C, DVL1, CEBPA, GFM1, ANKRD6, PSG9, FAM241B, NECAP2, ATP5MJ, ALOX12B, LRRC59, ZC3H7A, TM7SF3, NLE1, RAG1, GLTP, TPD52L1, XYLB, AARS2, ESAM, CRBN, FNTB, ZGRF1, ARL8B, LYRM9,
RABGGTA, MND1, TOMM20L, ITLN2, TSHR, CUL5, LRRC37B, ZNF212, PLK3, KANSL1, MZT2A, DHX30, PPM1F, NOP10, TEX261, CIAO3, PSG7, LIN7B, DTD1, RPL10A, C1QBP, AGFG1, RRS1, POLR2C, CDHR3,
PSG1, TAMM41, C1RL, CDC73, SCRN2, LINGO2, PLEKHJ1, RAPGEF1, REPS1, ATP5ME, BNIP1, VSIR, GOSR1, MTMR9, CHURC1-FNTB, EML3, FXYD7, RPS4X, TTLL4, MTHFS, GGACT, RCC1, SLC60A1, PTPRM, COIL,
GRPR, EEIG2, NXPH3, ZNF398, VPS13D, CEACAM6, ITGA4, SNRPD1, NHLRC1, USP42, RUFY2, CATSPERD, NCKIPSD, TOMM22, BECN1, RNLS, MIEN1, SH3GL1, FAM171A2, NOL7, ZBTB33, KIRREL3, KDELR1, NDUFB7, NAA20,
PCDHGB6, CSK, RBM45, C1R, CEACAM1, ATG16L1, SCAND1, MTRES1, ITGA9, TRMO, BIRC2, SCN4B, TSFM, FBXO4, BPTF, PDZD9, FITM2, PARP1, FDXACB1, BRWD3, PAIP1, ZFYVE9, PSG8, RSAD1, PPA2,
MREG, IRAK2, MRPS2, RNF216, OCRL, MAPK1IP1L, TFEB, ANP32B, ANKRD2, RPS17, PCDHGA10, SUGT1, FAM124A, RWDD3, TLR1, RNF7, ZCCHC4, TBC1D9B, ANKS6, PAIP2, POLR1F, KCTD6, GSTP1, TOR2A, MATCAP2,
DDX46, SRSF9, TRAM1, VPS4A, NDUFAB1, SVIL, EARS2, R3HCC1, UBE3D, GOT2, UBA1, RRP1, ADCK5, AAAS, GDF15, LRRC37A3, PXYLP1, IL12A, TOMM6, FXN, RNF144A, FNDC1, ATMIN, MELTF, RPP40,
LRRC37A, OR2L13, CRLF3, CLDN1, RPL5, TYSND1, CSGALNACT1, HOXA6, HIC1, TTC7B, TMEM106C, SLC39A8, CYB561D1, NDUFAF3, POU2F1, CIB2, KCTD18, ZNF319, RPS15, EID2B, PHAX, PSG6, NOL9, ADPRS, DNPH1,
FAM3C, NBN, ABLIM3, IBA57, TAF1C, DTWD2, GLIPR1L2, CBL, AP4E1, TMBIM1, KCNT1, SUGCT, PPP1R3E, SMCO4, PTPRU, NLRX1, TRPC4AP, PCDHGB7, RBPJL, DVL1P1, CLTB, APP, HS1BP3, REX1BD, SLC25A51,
FAM131C, ANKRD46, EXOC3L1, TTC5, TNFAIP3, PPIF, ALG13, NOXA1, COL27A1, GPR160, NOM1, ARPC3

Study: PMC9314343
